# RP11-227D13.4

Organism: Homo sapiens
Source: miEAA, NPInter mature

microRNAs (1):
hsa-miR-106a-3p
